Organism: Homo sapiens
Source: Harmonizome dataset PFOCR Pathway Figure Associations 2024
Set type: pathway
Association: protein-pathway associations extracted from figures in published literature
Measurement: association by literature curation

Genes (7):
CCND1, CCND2, CTNNB1, DKK3, HES1, MSI1, NUMB

Set: PMC2423292__F6
Musashi1 signaling in mammary progenitor cell proliferation (Pathway Figure Optical Character Recognition, )
Study: PMC2423292
Link: https://pfocr.wikipathways.org/figures/PMC2423292__F6.html
